negative regulation of nucleic acid-templated transcription (GO:1903507)
Danio rerio, FishEnrichr library GO Biological Process 2018

Set type: genes annotated to a Gene Ontology biological process

Genes (51):
znf1001, rxrbb, dpf3, pparaa, six1a, rsf1a, kat5a, kat8, sox6, si:dkey-28a3, si:ch73-144d13, sbno2a, gclc, rxrba, dpf2, LOC101885450, dpf1, men1, vsx1, tp63, cry1b, cry3b, si:ch73-138e16, sox5, loxl2b,
cry3a, kat5b, pparab, tbx20, si:dkey-106g10, daxx, LOC100538333, cops2, usp36, cipca, zc3h4, mkxa, zic2a, cry1a, osr1, cipcb, fezf2, zbtb16b, rsf1b, pparg, prmt6, lhx9, six1b, smad1, usp42,
pnx
